Organism: Homo sapiens
Source: MSigDB 2026.2.Hs, GO biological process

Members (168):
RACGAP1, TACC3, SETD2, CDCA8, GPSM1, CENPA, TPX2, CLTC, INTS13, CHMP4B, ZNF207, UBXN2B, PSRC1, CENPE, CKAP5, MAP4, TACC2, RAN, ANKFN1, CCSAP, WDR62, NDEL1, CLASP1, HTT, CHMP2A,
GOLGA2, FSD1, CHMP7, NSFL1C, RANGRF, KPNB1, CDK1, CEP57, PAFAH1B1, CHMP5, CHMP1A, KIF11, ILK, RCC1, VCP, DCTN1, CLASP2, RAB11A, ABRAXAS1, VPS4B, SPAST, CCDC66, CENPH, HSPA1A, RAE1,
BORA, NDC80, PRICKLE1, ARHGEF10, TTK, PLK5, DYNC1H1, CHEK2, CEP97, RMDN1, GPSM2, CHMP3, NUP62, CDK5RAP2, PCNT, TUBG1, MZT1, AURKC, KIFC1, NUDC, SPDL1, GNAI1, DCTN6, NDE1, INPPL1,
MAP10, CEP192, BIRC5, SPICE1, KIF2A, EML1, CCDC61, SMC1A, SBDS, TACC1, CPAP, DCTN2, KANSL1, RHOA, STIL, PLK1, STAG2, AAAS, CEP57L1, INSC, AURKA, TPR, CEP126, KAT5, HDAC3,
STAG1, PLK3, KIF4A, WRAP73, STMN1, CHMP4A, FLNA, CHMP4BP1, ANKRD53, MAP9, KIF4B, BCCIP, SAPCD2, CHMP6, DLGAP5, CLTA, PIBF1, NEK6, HSPA1B, MAPRE1, CDKL5, CLTB, CHMP1B, LSM14A, PLK2,
PKHD1, KIF3B, CHMP2B, PRC1, KIF15, MISP, DYNLT1, ITGB1, RIPOR2, AFG2B, ESPL1, ARHGEF2, NUF2, HNRNPU, UHRF1, TUBG2, KANSL3, MAP1S, GJA1, CCNB1, DRG1, ENKD1, AURKB, NAT9, NUMA1,
ABRAXAS2, FAM110A, NUSAP1, SUN2, PTPA, EML3, PARP3, CFAP100, CHMP4C, ZW10, INCENP, EFHC1, KIF23, SPC25, TBCE, SMC3, TNKS, SASS6

Set: GOBP_MICROTUBULE_CYTOSKELETON_ORGANIZATION_INVOLVED_IN_MITOSIS
microtubule cytoskeleton organization involved in mitosis
Exact source: GO:1902850
